# aminopeptidase activity

Organism: Sus scrofa
Source: Gene Ontology annotations
Aspect: molecular function
Evidence codes: EXP inferred from experiment; IBA biological aspect of ancestor; IEA electronic annotation; ISS sequence or structural similarity

Catalysis of the hydrolysis of a single N-terminal amino acid residue from a polypeptide chain.

Genes annotated directly (6):
- XPNPEP2 (X-prolyl aminopeptidase 2): enables, EXP PMID:1312513; EXP PMID:7744038; EXP PMID:8870669; IEA
- LTA4H (leukotriene A4 hydrolase): enables, IBA; IEA
- ENPEP (glutamyl aminopeptidase): enables, IEA; ISS
- CTSH (cathepsin H): enables, ISS; IEA
- XPNPEP3 (X-prolyl aminopeptidase 3): enables, IEA; IBA
- BLMH (bleomycin hydrolase): enables, IBA; IEA

Genes annotated directly: enables, IEA (13):
- ERAP1 (endoplasmic reticulum aminopeptidase 1)
- LNPEP (leucyl and cystinyl aminopeptidase)
- RNPEP (arginyl aminopeptidase)
- TRHDE (thyrotropin releasing hormone degrading enzyme)
- JMJD7 (jumonji domain containing 7)
- DNPEP (aspartyl aminopeptidase)
- NAALADL1 (N-acetylated alpha-linked acidic dipeptidase like 1)
- METAP1 (methionyl aminopeptidase 1)
- NPEPPS (aminopeptidase puromycin sensitive)
- PLBD1 (phospholipase B domain containing 1)
- LAP3 (leucine aminopeptidase 3)
- XPNPEP1 (X-prolyl aminopeptidase 1)
- ERAP2 (endoplasmic reticulum aminopeptidase 2)

Further genes annotated to more specific terms (10):
- METAP1D (methionyl aminopeptidase type 1D, mitochondrial)
- A0A5G2RA26
- RNPEPL1 (arginyl aminopeptidase like 1)
- METAP2 (methionyl aminopeptidase 2)
- LVRN (laeverin)
- MMP14 (matrix metallopeptidase 14)
- MMP16 (matrix metallopeptidase 16)
- ACTMAP (actin maturation protease)
- PEPD (peptidase D)
- ANPEP (alanyl aminopeptidase, membrane)

Identifier: GO:0004177
Parent terms: is a exopeptidase activity
Child terms with annotated genes: glutamyl aminopeptidase activity (1); initiator methionyl aminopeptidase activity (4); alanyl aminopeptidase activity (2); cysteine-type aminopeptidase activity (2); metalloaminopeptidase activity (21)
